negative regulation of DNA recombination (GO:0045910)
Caenorhabditis elegans, WormEnrichr library GO Biological Process GeneRIF Predicted zscore

Set type: genes predicted for the term from their co-expression with genes already linked to it

Genes (200):
adr-1, alg-2, ani-1, apr-1, asd-1, ash-2, attf-2, atz-1, bath-9, baz-2, bet-2, bltp-2, bmk-1, brc-1, brf-1, C01G6.3, C06A5.3, C06E1.1, C07D10.5, C17E4.20, C35E7.5, C39B5.2, C50F2.2, C52B9.8, capg-1,
cbp-1, ccr-4, cdc-14, cdc-25.2, cdc-5L, cdh-4, cdl-1, cdt-1, cec-5, cec-8, ced-4, ced-9, chd-1, chd-3, chd-7, chdp-1, cht-1, citk-1, citk-2, cnt-2, csb-1, ctf-4, ctr-9, cya-1, cyb-1,
cyk-4, daf-15, dnc-1, dpff-1, dpy-21, dpy-22, dscc-1, dsh-2, EEED8.15, efl-1, ekl-4, emb-5, epc-1, epg-7, ergo-1, evl-14, F12F6.1, F16B12.6, F28H6.4, F44F1.6, F53H1.4, F54D5.5, F59E12.9, fbxc-51, fcd-2,
gei-6, gon-4, hasp-1, hcf-1, hcp-6, hel-1, him-1, hlh-2, hmp-1, hrpa-1, hrpf-2, hrpr-1, htz-1, icp-1, inx-2, inx-3, isw-1, jhdm-1, jmjd-2, K04G7.1, kle-2, knl-2, let-418, let-526, lex-1,
lin-13, lin-35, lin-54, lin-65, lsd-1, lsy-12, lsy-22, mbk-2, mcd-1, mcm-7, mes-4, mig-14, mix-1, mrg-1, ndc-80, npp-10, npp-21, npp-3, npp-5, npp-8, nrd-1, nrde-3, nyn-2, pbrm-1, pcmd-1,
phf-10, pig-1, plk-1, pola-1, pole-1, ppm-1.D, pqe-1, pqn-59, prp-8, R05F9.9, R07E4.5, rbr-2, rha-1, ric-8, rif-1.1, rig-4, rnr-1, rtfo-1, sas-4, scc-1, scc-3, sdc-1, set-1, sex-1, sftb-1,
sin-3, ska-1, smc-3, smc-4, smrd-1, snfc-5, spdl-1, spr-5, spt-5, sup-17, sur-2, swsn-1, swsn-2.2, swsn-4, swsn-6, swsn-7, syf-3, sys-1, T05H10.4, T20F7.1, T26C12.3, tag-65, tam-1, tba-1, teg-4,
thoc-2, tim-1, toe-2, top-1, top-2, tres-1, trr-1, ubr-5, unc-37, unc-40, unc-59, unc-61, unc-71, utx-1, W05H9.2, wnk-1, xnp-1, xpo-1, Y42H9AR.4, Y4C6B.1, Y82E9BR.1, Y82E9BR.17, zen-4, ZK1053.4, ZK154.5
